# POLD3

Organism: Homo sapiens
Source: miEAA, miRTarBase mature

microRNAs (60):
hsa-miR-103a-3p, hsa-miR-107, hsa-miR-1231, hsa-miR-1237-3p, hsa-miR-1251-5p, hsa-miR-1275, hsa-miR-1279, hsa-miR-1296-3p, hsa-miR-1304-5p, hsa-miR-130b-5p, hsa-miR-1324, hsa-miR-136-5p, hsa-miR-149-5p, hsa-miR-150-5p, hsa-miR-1827, hsa-miR-186-5p, hsa-miR-219a-1-3p, hsa-miR-29a-3p, hsa-miR-3166, hsa-miR-331-5p, hsa-miR-346, hsa-miR-3945, hsa-miR-3976, hsa-miR-4253, hsa-miR-4288,
hsa-miR-4447, hsa-miR-4472, hsa-miR-4481, hsa-miR-4525, hsa-miR-4645-5p, hsa-miR-4665-5p, hsa-miR-4673, hsa-miR-4676-5p, hsa-miR-4678, hsa-miR-4693-3p, hsa-miR-4723-5p, hsa-miR-4745-5p, hsa-miR-4786-3p, hsa-miR-501-5p, hsa-miR-5010-5p, hsa-miR-517-5p, hsa-miR-5681b, hsa-miR-5694, hsa-miR-5698, hsa-miR-575, hsa-miR-625-5p, hsa-miR-632, hsa-miR-6765-5p, hsa-miR-6780b-3p, hsa-miR-6825-5p,
hsa-miR-6854-5p, hsa-miR-6862-5p, hsa-miR-6868-3p, hsa-miR-6870-5p, hsa-miR-7106-5p, hsa-miR-7111-5p, hsa-miR-744-5p, hsa-miR-759, hsa-miR-765, hsa-miR-942-5p
